Schwartz Jampel syndrome type 1
Homo sapiens, Enrichr library Rare Diseases AutoRIF Gene Lists

Set type: genes associated with a disease
Resource: https://amp.pharm.mssm.edu/geneshot/

Genes (128):
- EVC (EvC ciliary complex subunit 1)
- PGD (phosphogluconate dehydrogenase)
- PPIB (peptidylprolyl isomerase B)
- LRP5 (LDL receptor related protein 5)
- MATN3 (matrilin 3)
- TPO (thyroid peroxidase)
- ABCC9 (ATP binding cassette subfamily C member 9)
- SERPINH1 (serpin family H member 1)
- ADO (2-aminoethanethiol dioxygenase)
- COL1A2 (collagen type I alpha 2 chain)
- COL9A2 (collagen type IX alpha 2 chain)
- TNFSF11 (TNF superfamily member 11)
- SLC26A2 (solute carrier family 26 member 2)
- COL11A1 (collagen type XI alpha 1 chain)
- FOS (Fos proto-oncogene, AP-1 transcription factor subunit)
- HP (haptoglobin)
- LIFR (LIF receptor subunit alpha)
- ABCC8 (ATP binding cassette subfamily C member 8)
- PEX7 (peroxisomal biogenesis factor 7)
- STS (steroid sulfatase)
- FGFR2 (fibroblast growth factor receptor 2)
- WNT1 (Wnt family member 1)
- FKBP10 (FKBP prolyl isomerase 10)
- BMP1 (bone morphogenetic protein 1)
- FLNA (filamin A)
- STAT1 (signal transducer and activator of transcription 1)
- SP1 (Sp1 transcription factor)
- TRPV4 (transient receptor potential cation channel subfamily V member 4)
- TMEM38B (transmembrane protein 38B)
- GCG (glucagon)
- SOX9 (SRY-box transcription factor 9)
- IGF1R (insulin like growth factor 1 receptor)
- PTPN11 (protein tyrosine phosphatase non-receptor type 11)
- TNF (tumor necrosis factor)
- SPP1 (secreted phosphoprotein 1)
- MEN1 (menin 1)
- CAST (calpastatin)
- CNP (2',3'-cyclic nucleotide 3' phosphodiesterase)
- POLE (DNA polymerase epsilon, catalytic subunit)
- SRC (SRC proto-oncogene, non-receptor tyrosine kinase)
- BMPR2 (bone morphogenetic protein receptor type 2)
- MMUT (methylmalonyl-CoA mutase)
- SPARC (secreted protein acidic and cysteine rich)
- GNAS (GNAS complex locus)
- ACAN (aggrecan)
- BMPR1A (bone morphogenetic protein receptor type 1A)
- NEK1 (NIMA related kinase 1)
- PTHLH (parathyroid hormone like hormone)
- KCNJ11 (potassium inwardly rectifying channel subfamily J member 11)
- SOST (sclerostin)
- COL11A2 (collagen type XI alpha 2 chain)
- AGT (angiotensinogen)
- PTCH1 (patched 1)
- CRTAP (cartilage associated protein)
- FLNB (filamin B)
- COIL (coilin)
- IGFBP3 (insulin like growth factor binding protein 3)
- INS (insulin)
- BAD (BCL2 associated agonist of cell death)
- HSPG2 (heparan sulfate proteoglycan 2)
- PCNA (proliferating cell nuclear antigen)
- CHST3 (carbohydrate sulfotransferase 3)
- EIF2AK3 (eukaryotic translation initiation factor 2 alpha kinase 3)
- FGF2 (fibroblast growth factor 2)
- COL9A3 (collagen type IX alpha 3 chain)
- IBSP (integrin binding sialoprotein)
- COL1A1 (collagen type I alpha 1 chain)
- CREB3L1 (cAMP responsive element binding protein 3 like 1)
- STAT3 (signal transducer and activator of transcription 3)
- FGF9 (fibroblast growth factor 9)
- BMPR1B (bone morphogenetic protein receptor type 1B)
- BMP2 (bone morphogenetic protein 2)
- PTH (parathyroid hormone)
- MATN1 (matrilin 1)
- FGFR3 (fibroblast growth factor receptor 3)
- COL2A1 (collagen type II alpha 1 chain)
- NF1 (neurofibromin 1)
- IFITM5 (interferon induced transmembrane protein 5)
- GNPAT (glyceronephosphate O-acyltransferase)
- FGFR1 (fibroblast growth factor receptor 1)
- WDR35 (WD repeat domain 35)
- EBP (EBP cholestenol delta-isomerase)
- NFATC1 (nuclear factor of activated T cells 1)
- AGPS (alkylglycerone phosphate synthase)
- SHOX (SHOX homeobox)
- DCN (decorin)
- FGF1 (fibroblast growth factor 1)
- EXT1 (exostosin glycosyltransferase 1)
- RUNX2 (RUNX family transcription factor 2)
- RAD21 (RAD21 cohesin complex component)
- COL9A1 (collagen type IX alpha 1 chain)
- CTNNB1 (catenin beta 1)
- C2 (complement C2)
- GDF5 (growth differentiation factor 5)
- PTH1R (parathyroid hormone 1 receptor)
- PLOD2 (procollagen-lysine,2-oxoglutarate 5-dioxygenase 2)
- GCK (glucokinase)
- CA2 (carbonic anhydrase 2)
- SOX10 (SRY-box transcription factor 10)
- PKD2 (polycystin 2, transient receptor potential cation channel)
- TCIRG1 (T cell immune regulator 1, ATPase H+ transporting V0 subunit a3)
- P3H1 (prolyl 3-hydroxylase 1)
- PHEX (phosphate regulating endopeptidase X-linked)
- FGF23 (fibroblast growth factor 23)
- DYM (dymeclin)
- CLCN7 (Cl-/H+ antiporter 7)
- EVC2 (EvC ciliary complex subunit 2)
- IFT80 (intraflagellar transport 80)
- TG (thyroglobulin)
- NOS2 (nitric oxide synthase 2)
- RHO (rhodopsin)
- CSF1 (colony stimulating factor 1)
- PRKAR1A (protein kinase cAMP-dependent type I regulatory subunit alpha)
- DKK1 (dickkopf Wnt signaling pathway inhibitor 1)
- OSCAR (osteoclast associated Ig-like receptor)
- SP7 (Sp7 transcription factor)
- MSC (musculin)
- PDE4D (phosphodiesterase 4D)
- AIP (AHR interacting HSP90 co-chaperone)
- FGF8 (fibroblast growth factor 8)
- DYNC2H1 (dynein cytoplasmic 2 heavy chain 1)
- COL10A1 (collagen type X alpha 1 chain)
- IHH (Indian hedgehog signaling molecule)
- TGFB1 (transforming growth factor beta 1)
- SERPINF1 (serpin family F member 1)
- EXT2 (exostosin glycosyltransferase 2)
- TRPS1 (transcriptional repressor GATA binding 1)
- REN (renin)
